Organism: Homo sapiens
Source: miEAA, miRPathDB GO Biological process mature

microRNAs (2):
hsa-miR-145-5p hsa-miR-184

microRNA set: microvillus organization
